# BIOCARTA_CREB_PATHWAY

Organism: Homo sapiens
Source: MSigDB 2026.2.Hs, BioCarta pathways

Transcription factor CREB and its extracellular signals. The transcription factor CREB binds the cyclic AMP response element (CRE) and activates transcription in response to a variety of extracellular signals including neurotransmitters, hormones, membrane depolarization, and growth and neurotrophic factors. Protein kinase A and the calmodulin-dependent protein kinases CaMKII stimulate CREB phosphorylation at Ser133, a key regulatory site controlling transcriptional activity. Growth and neurotrophic factors also stimulate CREB phosphorylation at Ser133. Phosphorylation occurs at Ser133 via p44/42 MAP Kinase and p90RSK and also via p38 MAP Kinase and MSK1. CREB exhibit deficiencies in spatial learning tasks, while flies overexpressing or lacking CREB show enhanced or diminished learning, respectively.

Members (22):
ADCY1, AKT1, CREB1, GRB2, HRAS, MAPK1, MAPK14, MAPK3, PIK3CA, PIK3R1, PRKACB, PRKACG, PRKAR1A, PRKAR1B, PRKAR2A, PRKAR2B, PRKCA, PRKCB, RAC1, RPS6KA1, RPS6KA5, SOS1
